Organism: Danio rerio
Source: FishEnrichr library GO Biological Process GeneRIF Predicted zscore
Set type: genes predicted for the term from their co-expression with genes already linked to it

Genes (86):
crabp2b plrg1 ttk ddx39ab cyp2aa9 fbl ssrp1a sae1 nusap1 nucleolin frem1b carm1 arf1 cad smarcc1a fzd7a smo pard6gb ifih1 id1 tcf7l1a slc16a1b smad5 etv4 tp53
mpeg1.1 rarab pcna smarca4a dvl2 wee1 ruvbl2 prpf8 rac1a disc1 cdc25b actl6a nfe2l2b ror2 yap1 atf6 alcamb mespaa wls prim1 elavl1a nolc1 dld cnot8 fzd2
sulf1 srgap2 wnt5b igf2bp1 snai1a ajuba sall4 ncaph ctnnb2 gpc4 vangl2 meis3 akt2 hcfc1a havcr1 cdk2 ctnna1 ephb4b gli2b hoxb1a six1b plod1a hoxb4a selenoh gspt1l
gna13a krt8 ctcf lamb1a rad21a lama1 cers2b hdac1 ybx1 esco2 znf385c

Gene list: protein localization to synapse (GO:0035418)
